Organism: Homo sapiens
Source: ChEA3 tissue library, breast
Content: genes co-expressed with the factor in samples of this tissue

Co-expressed genes (300):
KCNJ5-AS1, THAP12P6, ADCYAP1R1, RP11-646J21.7, DEFB125, AL121657.4, SIX6, LINC02914, AC007041.2, ITIH5, RP11-133K1.1, PBOV1, SAMHD1, ALG3P1, EBF1, AP000593.6, CPXM2, IGKV2-26, UBALD2, AC138517.5, SALL4P7, OR5B21, GPR146, CCDC69, MTND1P27,
RP11-313I2.13, CTB-162E12.1, RP1-76C18.1, RP3-445O10.1, SHE, DEFB129, VN1R11P, RP11-564C4.4, GAPDHP56, RARRES2P6, RP13-60P5.2, RP11-325K19.6, MTCO1P44, RP11-414H17.2, MTND2P19, RP13-238N7.2, RP11-281B1.2, HSPD1P15, COX6CP5, PGBD4P4, RPL7AP69, RP11-108N13.1, RAX, BCRP6, IGKV3-25,
TIMP4, SGO1P2, PRAMEF2, RP11-666A20.3, RP11-111E14.2, RP11-641C17.3, RP11-565H13.3, CTB-78O21.1, POM121L12, SRSF9P1, RP11-241M13.2, OR4A48P, NECAP1P1, RPA2P1, RP11-768G7.1, ZNF852, MIOX, RP3-435K13.1, COX6CP1, VPS35L, DUSP29, RP11-175P19.2, OR52X1P, MAS1LP2, RPS3AP30,
BUD31P2, RP4-791K14.2, DBIP1, RP1-232L24.1, RP11-638L3.2, RP11-40B20.1, RP11-432N13.2, RP11-511B7.1, UBA7, RP11-163O19.3, OCM, NDUFS6P1, ERN1, RP11-688H10.1, MC2R, PSMD7P1, MORF4L1P5, CTD-2319I12.3, MED28P4, ZNF705A, NELL1, RP11-1021O19.2, KCTD15, OR1N1, GUSBP10,
IFNA22P, HOXA3, RP11-212J19.1, A4GNT, GUSBP6, KLF1, RPL32P33, SPATA31D3, TIMD4, AC245015.1, OR8G7P, KANSL1L, PRAMEF14, TRIM77, GARRE1, DLC1, AC013474.4, IGKV2D-26, RP11-54C4.2, PLA2G3, C6orf118, ITGA1, APLNR, MTCO3P42, ABCA6,
ECM2, CD300LG, SAMM50P1, RP11-310A13.2, RP11-57B24.2, RP11-481H12.1, GABARAPL1, RPS26P5, PPP1R3A, RP11-404F10.6, IGKV3D-25, MEOX2, RPL21P103, ADAM7, PTPRB, LINC03042, KYNUP3, FOXN1, CPM, KRTAP1-1, API5P2, RP11-497J7.2, FAM86MP, ANGPTL2, SETP22,
ATG4AP1, SCARA5, PGAM1P13, RP11-215D10.1, SLIT3, IGLL1, CD36, ZCCHC24, TGFBR3, KRT18P46, CD302, FOXO1, RBMS3, SVEP1, OR8H1, DIPK2B, AC007386.3, IGF1, RP11-665C16.1, ACACB, FHAD1, TNS1, MYCLP1, RP11-19H6.1, OR7E26P,
MRPS5P4, OOSP1P1, AKAIN1, TEDDM1, STAT5A, SORBS1, ALDH2, MINDY2, RP11-313I2.5, RGL1, DAND5, NUBPL, TRIM42, CFD, AC104306.4, TSPYL3, JAM2, NHSL2, RIN3, DOCK11, RPL22P18, AC017079.3, PRAMEF1, ANK2, TEK,
UBBP2, TCF4, FAM86B1, CTC-448F2.6, CFAP100, DPT, LRP1, LDB2, REXO1L5P, HSPA12B, TPT1P12, RPL29P22, KRT25, SLC19A3, TRBV6-6, LRRC71, RP11-613M10.9, AC133644.3, HNRNPA3P3, VASH2, OR52M2P, RP11-1223D19.1, IQSEC1, ADAMTS5, AC004953.1,
RP11-386B13.1, SEPHS1P4, ARHGAP31, DNAJA4, CD34, LPL, SNRK, GS1-259H13.7, PDE4DIPP1, TNPO1P3, HSPB6, SCN4A, AGBL4, JCAD, CNBD2, SERPINF1, GSN, TEKT3, SEMA3G, ZG16, TCN2, PRTG, SNRPGP14, TBX15, SPACA5B,
EMILIN2, GNG2, SASH1, DDR2, OR2V1, GIMAP6, AC007875.2, PSMA6P4, ZEB1, RP11-1148O4.1, RP11-76E16.2, RUNX1T1, AC090453.1, SPANXN2, LILRB5, NDUFAF4P3, TRAV21, MFAP4, PLPP1, KANK2, KCTD12, FZD4, RP11-641C17.1, CTD-2647E9.1, PDZD2,
SLC29A4, LAMA2, NRN1, RP4-654C18.1, CPED1, PLEKHO2, NATD1, ZEB2, C1QTNF7, GALNT16, PECAM1, CDH5, PARP8, AOC3, MARK3P1, GPX3, ADH1B, KLF9, PLPP3, SIGLEC21P, CHL1, APOLD1, RP11-8P13.1, SPTBN1, FILIP1L

Transcription factor: FOXN3 (forkhead box N3)
